# regulation of long-term neuronal synaptic plasticity

Organism: Homo sapiens
Source: Harmonizome dataset GO Biological Process Annotations 2025
Set type: biological process
Association: gene-biological process associations from curated gene annotations
Measurement: association by literature curation

A process that modulates long-term neuronal synaptic plasticity, the ability of neuronal synapses to change long-term as circumstances require. Long-term neuronal synaptic plasticity generally involves increase or decrease in actual synapse numbers. (Gene Ontology, GO_0048169)

Genes (14):
- CAMK2B (calcium/calmodulin dependent protein kinase II beta)
- NETO1 (neuropilin and tolloid like 1)
- SYP (synaptophysin)
- NEURL1 (neuralized E3 ubiquitin protein ligase 1)
- SYNGR1 (synaptogyrin 1)
- FXR1 (FMR1 autosomal homolog 1)
- FMR1 (fragile X messenger ribonucleoprotein 1)
- DRD2 (dopamine receptor D2)
- SHANK3 (SH3 and multiple ankyrin repeat domains 3)
- FXR2 (FMR1 autosomal homolog 2)
- NPTN (neuroplastin)
- LLGL1 (LLGL scribble cell polarity complex component 1)
- RAB5A (RAB5A, member RAS oncogene family)
- APP (amyloid beta precursor protein)

Link: http://amigo.geneontology.org/amigo/term/GO:0048169
